GO term: S-adenosylmethionine-dependent methyltransferase activity
Species: Schizosaccharomyces pombe
Database: Gene Ontology annotations
Description: Catalysis of the transfer of a methyl group from S-adenosyl-L-methionine to a substrate.
Identifier: GO:0008757
Synonyms: S-adenosyl methionine-dependent methyltransferase activity; SAM-dependent methyltransferase activity
Parent terms: is a methyltransferase activity
Child terms with annotated genes: phosphatidyl-N-methylethanolamine N-methyltransferase activity (1); sterol 24-C-methyltransferase activity (1); diphthine synthase activity (1); phosphatidylethanolamine N-methyltransferase activity (1); protein C-terminal S-isoprenylcysteine carboxyl O-methyltransferase activity (1); protein-L-isoaspartate (D-aspartate) O-methyltransferase activity (1); uroporphyrin-III C-methyltransferase activity (1); mRNA methyltransferase activity (5); rRNA methyltransferase activity (18); S-adenosylmethionine-homocysteine S-methyltransferase activity (1); polyprenyldihydroxybenzoate methyltransferase activity (1); arginine N-methyltransferase activity (5); lysine N-methyltransferase activity (18); tRNA (guanine) methyltransferase activity (6); tRNA (adenine) methyltransferase activity (3); tRNA (cytidine) methyltransferase activity (7); protein-L-histidine N-tele-methyltransferase activity (1); protein C-terminal leucine carboxyl O-methyltransferase activity (1); thiol S-methyltransferase activity (1); tRNA (uracil(54)-C5)-methyltransferase activity, S-adenosyl methionine-dependent (1); carnosine N-methyltransferase activity (1); protein-glutamine N-methyltransferase activity (4); trans-aconitate 3-methyltransferase activity (2); L-histidine N(alpha)-methyltransferase activity (1); 3-demethylubiquinol 3-O-methyltransferase activity (1); RNA cap trimethylguanosine synthase activity (1); N-terminal protein N-methyltransferase activity (2); 3-demethylubiquinone 3-O-methyltransferase activity (1); diphthine methyl ester synthase activity (1); RNA 5'-gamma-phosphate methyltransferase activity (1)
Aspect: molecular function
Evidence codes: IBA biological aspect of ancestor; IEA electronic annotation

Genes annotated directly (1):
- mtq2 (eRF1 methyltransferase Mtq2): enables, IBA

Genes annotated directly: enables, IEA (18):
SPOM_SPCC70.08C, trm140, cho1, efm6, efm3, bud23, SPOM_SPAC25B8.09, trm2, SPOM_SPAC25B8.10, nnt1, erg6, efm2, rib2, nop2, trm12, trm9, hpm1, SPOM_SPBC1778.07

Further genes annotated to more specific terms (61):
bmc1, bmt2, bmt5, cdh1, cho2, clr4, coq3, dph5, efm4, egt1, fib1, ime4, mam4, met1, mra1, mrm1, mrm2, mrm202, mtf1, mtl16, mtq1, oms1, pcm1, pcm2, pmt1,
ppm1, rcm1, rmt1, rmt2, rmt3, rrp8, set1, set10, set11, set13, set2, set5, set6, set7, set8, set9, skb1, spb1, SPOM_SPAC25A8.03C, SPOM_SPAC57A7.07C, SPOM_SPBC16C6.01C, SPOM_SPBC4.02C, tae1, tgs1, trm1,
trm10, trm11, trm13, trm141, trm401, trm402, trm5, trm6, trm61, trm7, trm8
